Organism: Canis lupus familiaris
Source: Gene Ontology annotations
Aspect: molecular function
Evidence codes: IEA electronic annotation

Genes annotated directly (1):
- FGF20 (fibroblast growth factor 20): enables, IEA

GO term: receptor-receptor interaction
The aggregation, arrangement and bonding together of two or more different receptor complexes that individually undergo combination with a hormone, neurotransmitter, drug or intracellular messenger to form a higher level receptor complex. The formation of the higher level complex initiates a change in cell function.
Identifier: GO:0090722
Synonyms: hetero-receptor complex formation
Parent terms: is a signaling receptor binding
